Gene set: GOBP_NEGATIVE_REGULATION_OF_FATTY_ACID_METABOLIC_PROCESS
Species: Homo sapiens
Database: MSigDB 2026.2.Hs, GO biological process
Description: negative regulation of fatty acid metabolic process
Exact source: GO:0045922

Members (47):
- ACACB (acetyl-CoA carboxylase beta)
- ACADL (acyl-CoA dehydrogenase long chain)
- ACADVL (acyl-CoA dehydrogenase very long chain)
- AKT1 (AKT serine/threonine kinase 1)
- ANGPTL4 (angiopoietin like 4)
- APOC1 (apolipoprotein C1)
- APOC3 (apolipoprotein C3)
- APPL2 (adaptor protein, phosphotyrosine interacting with PH domain and leucine zipper 2)
- BRCA1 (BRCA1 DNA repair associated)
- CEACAM1 (CEA cell adhesion molecule 1)
- COP1 (COP1 E3 ubiquitin ligase)
- CYP7A1 (cytochrome P450 family 7 subfamily A member 1)
- DCAF5 (DDB1 and CUL4 associated factor 5)
- DGAT2 (diacylglycerol O-acyltransferase 2)
- ERLIN1 (ER lipid raft associated 1)
- ERLIN2 (ER lipid raft associated 2)
- ETFBKMT (electron transfer flavoprotein subunit beta lysine methyltransferase)
- INS (insulin)
- KIF12 (kinesin family member 12)
- KLHL25 (kelch like family member 25)
- MFSD2A (MFSD2 lysolipid transporter A, lysophospholipid)
- MIR132 (microRNA 132)
- MIR185 (microRNA 185)
- MIR204 (microRNA 204)
- MIR30C1 (microRNA 30c-1)
- MIR33A (microRNA 33a)
- MIR342 (microRNA 342)
- MIR548P (microRNA 548p)
- MIR766 (microRNA 766)
- NCOR1 (nuclear receptor corepressor 1)
- PIBF1 (progesterone immunomodulatory binding factor 1)
- PLIN5 (perilipin 5)
- SIRT1 (sirtuin 1)
- SIRT4 (sirtuin 4)
- SLC22A13 (solute carrier family 22 member 13)
- SOX9 (SRY-box transcription factor 9)
- TRIB3 (tribbles pseudokinase 3)
- UBR4 (ubiquitin protein ligase E3 component n-recognin 4)
- UGT1A1 (UDP glucuronosyltransferase family 1 member A1)
- UGT1A10 (UDP glucuronosyltransferase family 1 member A10)
- UGT1A3 (UDP glucuronosyltransferase family 1 member A3)
- UGT1A4 (UDP glucuronosyltransferase family 1 member A4)
- UGT1A6 (UDP glucuronosyltransferase family 1 member A6)
- UGT1A7 (UDP glucuronosyltransferase family 1 member A7)
- UGT1A8 (UDP glucuronosyltransferase family 1 member A8)
- UGT1A9 (UDP glucuronosyltransferase family 1 member A9)
- WDTC1 (WD and tetratricopeptide repeats 1)
